Relations of Homo sapiens PSMD10 in MSigDB transcription factor motif sets, through Pathway Commons

PSMD10 has its expression controlled by HSF1.